Organism: Homo sapiens
Source: miEAA, GO Annotations indirect mature

microRNAs (94):
- hsa-let-7b-5p
- hsa-miR-1229-3p
- hsa-miR-124-3p
- hsa-miR-1276
- hsa-miR-128-3p
- hsa-miR-130b-3p
- hsa-miR-1323
- hsa-miR-149-3p
- hsa-miR-16-5p
- hsa-miR-1827
- hsa-miR-186-5p
- hsa-miR-190a-3p
- hsa-miR-193b-3p
- hsa-miR-210-5p
- hsa-miR-24-3p
- hsa-miR-30a-5p
- hsa-miR-30c-1-3p
- hsa-miR-30c-2-3p
- hsa-miR-3120-3p
- hsa-miR-3120-5p
- hsa-miR-3133
- hsa-miR-3192-5p
- hsa-miR-32-5p
- hsa-miR-328-3p
- hsa-miR-34a-5p
- hsa-miR-34b-3p
- hsa-miR-3612
- hsa-miR-3613-3p
- hsa-miR-3614-5p
- hsa-miR-3616-3p
- hsa-miR-363-5p
- hsa-miR-3652
- hsa-miR-3664-5p
- hsa-miR-371a-5p
- hsa-miR-371b-5p
- hsa-miR-372-5p
- hsa-miR-373-5p
- hsa-miR-3929
- hsa-miR-4422
- hsa-miR-4430
- hsa-miR-4436b-3p
- hsa-miR-4443
- hsa-miR-4478
- hsa-miR-451b
- hsa-miR-4522
- hsa-miR-4524a-3p
- hsa-miR-4632-5p
- hsa-miR-4649-3p
- hsa-miR-4651
- hsa-miR-4728-5p
- hsa-miR-4749-3p
- hsa-miR-5197-3p
- hsa-miR-548ae-3p
- hsa-miR-548ah-3p
- hsa-miR-548aj-3p
- hsa-miR-548am-3p
- hsa-miR-548aq-3p
- hsa-miR-548j-3p
- hsa-miR-548o-3p
- hsa-miR-548p
- hsa-miR-548x-3p
- hsa-miR-608
- hsa-miR-6083
- hsa-miR-616-5p
- hsa-miR-650
- hsa-miR-6500-3p
- hsa-miR-6510-3p
- hsa-miR-661
- hsa-miR-665
- hsa-miR-6731-5p
- hsa-miR-6735-5p
- hsa-miR-6745
- hsa-miR-6752-5p
- hsa-miR-6785-5p
- hsa-miR-6788-5p
- hsa-miR-6808-5p
- hsa-miR-6835-3p
- hsa-miR-6842-5p
- hsa-miR-6878-5p
- hsa-miR-6879-5p
- hsa-miR-6880-5p
- hsa-miR-6883-5p
- hsa-miR-6888-3p
- hsa-miR-6893-5p
- hsa-miR-7110-5p
- hsa-miR-7151-3p
- hsa-miR-7160-5p
- hsa-miR-7843-5p
- hsa-miR-7847-3p
- hsa-miR-8085
- hsa-miR-9-3p
- hsa-miR-92a-3p
- hsa-miR-92b-3p
- hsa-miR-940

microRNA set: late endosome to Golgi transport (GO:0034499)
